# orofacial cleft 10

Organism: Homo sapiens
Source: Alliance of Genome Resources disease annotations
Evidence codes: IAGP association of genotype and phenotype

An orofacial cleft that has material basis in mutation in the SUMO1 gene on chromosome 2q33.

Associated genes (1):
- SUMO1 (small ubiquitin like modifier 1): implicated, IAGP

Identifier: DOID:0080403
Synonyms: nonsyndromic cleft lip with or without cleft palate 10; OFC10
Parent terms: is a orofacial cleft
